# inhibitory synapse

Organism: Bos taurus
Source: Gene Ontology annotations
Aspect: cellular component
Evidence codes: IBA biological aspect of ancestor; IEA electronic annotation; ISS sequence or structural similarity

A synapse in which an action potential in the presynaptic cell reduces the probability of an action potential occurring in the postsynaptic cell.

Genes annotated directly (1):
- LHFPL4 (LHFPL tetraspan subfamily member 4): is active in, IBA | located in, ISS; IEA

Genes annotated directly: located in, IEA (5):
SLC32A1 IGSF9 DAG1 IGSF21 GLRA1

Identifier: GO:0060077
Parent terms: is a synapse
